Set: Agranular insular area, dorsal part, layer 1
Species: Mus musculus
Database: Enrichr library Allen Brain Atlas
Set type: genes expressed above or below the brain average in a brain structure
Resource: http://www.brain-map.org/

Up-regulated or higher (301):
A3galt2 Abcb11 Ccr9 Actl7b Actr2 Adamts9 Adgrl2 Adora2b Afap1l1 Aga Ager Aipl1 Aknad1 Alas2 Alg6 Ankrd1 Ankrd34a Anks3 Arhgap19 Arl5a Arl5c Asb7 Asxl3 Atxn7l3b Axl
B4galt6 Bmp1 Bpi Btnl2 C16ORF72 C17ORF89 C19ORF67 C1ORF185 C20ORF173 C2ORF73 C4ORF26 C9ORF40 Calcrl Capn5 Ccdc116 Ccin Ccl5 Cd180 Cd300lf Cd302 Cdh10 Cdyl2 Ces5a Chic2 Ciao2a
Cib1 Cldn9 Clec7a Clps Cngb3 Cnnm3 Col9a2 Cpa5 Ctbs Ctdp1 Ctnnd2 CXORF65 Ahrr Cyp24a1 CYP2C9 Cytip Dact2 Dbx2 Ddb2 Dedd Diablo Disc1 Dkk2 Dnajb8 Dnmbp
Dolpp1 Dpep2 Dpep3 Dpp4 Dpy19l1 Dsc3 Dusp23 Dut Dynlt4 Dyrk1a Echdc2 Efhd2 Efl1 Efna4 Egr4 Ehf Ensa Eogt Ep300 Exoc8 Extl1 Extl3 Fam120c Fam171a2 Fancg
Fbf1 Fbxo42 Fbxw8 Fcer2a Fcrl5 Fgfr1op2 Fgl1 Foxj3 Ftmt Fuca2 Gadl1 Galnt5 Gart Gask1a Gipc1 Glis1 Gngt1 Golga2 Golga4 Got1l1 Gpr62 Grpr Gtse1 H13 Hexd
Hilpda Hint2 Hmbs Hnf1a Hnrnpul2 Hoxb2 Hoxc12 Hspa1l Igsf1 Il18r1 Itga2b Kel Klhl31 Klk5 Klk9 Krt20 Krt36 Laptm5 Lins1 Lipt1 Llph Lnpep LOC102723545 Lrit2 Lrrc30
Lrrc41 Lrwd1 Macroh2a2 Mageb1 Mctp1 Med9 Mep1a Mgat5b Mixl1 MORC2 Mras Mrm3 Mrpl27 Msh4 Msln Mst1 Mtr Myl4 Myocd Naa16 Ncapg2 Ncf2 Ndst2 Nectin3 Neil2
Nr5a1 Or10s1 Or6f1 OR7C1 Or8d4 Otud6a Otx1 Oxsm P2rx1 Padi4 Pak5 Pakap Paox Pars2 Pcdha6 Pcdhb14 Pcdhb4 Pclo Pcna Pcsk9 Pdgfd Pdss2 Pex5 Pfkl Pkdrej
Plaat5 Pld4 Pnrc2 Polr2c Polr2k Polr3d Ppm1g Ppm1k Ppm1m Ppp1r3c Ppp1r3f Prkcsh Prr15l Prss16 Ptbp1 Ptprh Rab1a Rab5c Rab9 Rad51c Rag1 Raph1 Rbm11 Rdh12 Rhag
Ripk4 Rnf146 Rorb Rsph4a S100g Samd4b Sart1 Sbno1 Sdhaf3 Sec16a Septin1 Sgsm3 Sh3bgrl3 Shc1 Slc16a5 Slc22a14 Slc30a4 Slc35f2 Slc6a19 Smndc1 Smyd1 Snai3 Snrnp35 Sntg2 Snx18
Sox18 Spaca1 Spaca3 Spag11b Spag5 Spata22 Spink1 Sumo1 Susd5 Synpo2l TAS2R10 Tcea3 Tctn2 Tgm6 Thra Tlx2 Tmem120b Tmem175 Tmem236 Tmem52 Tmem54 Tmod4 Tmprss15 Trem2 Trib2
Trp53inp1 Trpv2 Ttll1 Ube2e1 Usp16 Vkorc1l1 Blm Wdr33 Wdr74 Wwc1 Xrcc3 Xrcc6 Yy1 Zbtb2 Zbtb24 Zbtb33 Zbtb34 Zbtb39 Zfp507 Zfp697 Zmynd15 ZNF362 ZNF595 ZNF623 ZNF778
Zscan12

Down-regulated or lower (300):
Aatk Abat Abca2 Abca7 Adcyap1r1 Adipor2 Agtr2 Aldh1a2 Amy2b Ankrd55 Apeh Arhgap12 Asb17 Aspa Atad5 Atp13a4 Atp13a5 Atp5mc3 Auh B3galt5 Bcan Bsg C16ORF54 C18ORF8 C1ql2
C6ORF136 Ca2 Cacna2d2 Cd9 Cd99l2 Cdc37l1 Cept1 Chchd1 Chchd2 Chrm5 CLCA4 Clcn7 Clic6 Cmtm5 Coq7 Crebl2 Crtc3 Cryab Cryba4 Csrp1 Ctrc Ctsd Daam2 Degs1 Dennd5a
Dgkq Dip2a Dlec1 Dlk1 Dnajb7 Dnajc6 Dnpep Dpysl3 Dpysl5 Dscam Dynlt3 Ece2 Echs1 Eef2 Eif1b Elavl2 Elovl6 Endod1 Entrep1 Fa2h Fads6 Fgf9 Fgfr1 Fgfr2 Flna
Fnta Frat1 Fzd6 G6pdx Gab1 Gabra2 Gabrg1 Gast Gatm Gjb6 Gjc3 Glis3 Glp1r Glra2 Gltp Glul Gpha2 Gramd2b Grb10 Gria4 Gsn Gstp1 Hcn2 Hdac5 Hdac8
Hes7 Hjurp Hmga1 Hs6st2 Htt Hunk Igf2 Ighmbp2 Igsf10 Immp2l Insig1 Iqsec1 Isca2 Isyna1 Itga2 Itgb1 Jam2 Jam3 Jup Kbtbd2 Kcnj10 Klf2 Klf7 Krt81 Lgals2
Lgi4 Llgl1 Lmx1b Lrig1 Lrpprc Lrrc3c Ltbp3 Magel2 Map2k6 Map4k2 Mapk15 Mast1 Mcam Med18 Mex3c Mki67 Mkrn3 Mmp15 Mobp Mog Msto1 Mag Mtm1 Mtrr Mtss2
Myh14 Nacc2 Nbas Ndrg1 Ndufa6 Ndufs8 Nek1 Nrf1 Nfe2l3 Nipal4 Nol7 Npc1 Nr1h3 Nrbp1 Nrsn2 Nsdhl Nsf Nsmaf Ocm Olig1 Opalin OR3A3 Or4n5 Or51s1 Orc3
Osbpl9 P4hb Pacs2 Pard6g Parn Pcbp4 Pde9a Pdlim2 Phax Phf20 Pias2 Pik3c2b Pkd2l1 Pla2r1 Plekhg2 Plekhg3 Plekhh1 Plp1 Pnkd Polr2m Ppp1r27 Pptc7 Prdx1 Mbp Prkra
Prr18 Psmb7 Ptgds Ptpn11 Pmp22 Rab20 Rab9b Rasgrp3 Rcan3 Rchy1 Rimklb Ripply2 Rnase12 Rnf13 Rpgr Rpl14 Rpl19 Rplp0 Rpn2 Rps11 Rps15a Rrp15 Rwdd2a S100a16 Sdr39u1
Selenop Sema4g Sema5b Sema6d Septin4 SERPINB1 Serpind1 Sh3bgrl2 Six3 Slc10a4 Slc12a2 Slc17a6 Slc24a3 Slc25a17 Slc25a39 Slc38a4 Slc44a1 Slc4a4 Slc6a15 Slc7a5 Smad2 Smarcd3 Snrnp25 Sntb1 Snx19
Sox10 Spag8 Spesp1 Spopl Srsf11 St8sia4 Stard9 Steap2 Stk33 Suox Tacr3 TAS2R60 Tbkbp1 Tektl1 Tex11 Tmbim1 Tmem132c Tmem163 Tmem87b Tmprss12 Tnni3 Tpcn2 Trim28 Trim56 Tspan2
Tspan6 Ttk Ttyh2 Txnrd1 Tymp Ube2i Ugt8a Unc5b Upf1 Upf2 Urod Usp40 Usp54 Vwce Wnt2b Wscd1 Zc3h12c Zcchc12 Zdhhc12 Zfp30 Zfp354b Zfp423 ZNF502 ZNF726 Zswim2
